# Cleft Face

Organism: Homo sapiens
Source: Harmonizome dataset DisGeNET Gene-Disease Associations
Set type: disease
Association: gene-disease associations curated from genetic association studies
Measurement: genetic association by data aggregation from genome-wide association and other genetic association studies

Genes (23):
RIPK4, EVC, SPECC1L, TPH2, WDR35, SUMO1, SERPINA6, POLR1C, DYNC2I2, IRF6, DYNC2I1, TP63, FRAS1, CHD7, ZIC2, POLR1D, EVC2, IFT80, TCOF1, ALX1, NUCLEOLIN, COLEC10, DYNC2H1

Link: https://www.disgenet.org/browser/0/1/0/C0685787
